Organism: Homo sapiens
Source: Probes & Drugs

Targets (6):
- BRD2 (bromodomain containing 2): biochemical pActivity 7.68
- BRD3 (bromodomain containing 3): biochemical pActivity 7.41
- BRD4 (bromodomain containing 4): biochemical pActivity 7.17
- BRDT (bromodomain testis associated): biochemical pActivity 6.86
- CREBBP (CREB binding lysine acetyltransferase): biochemical pActivity 5.02
- TAT (tyrosine aminotransferase): cellular pActivity 5.09

Compound: rac-JQ1
